# GO0001750 photoreceptor outer segment

Organism: Rattus norvegicus
Source: miEAA, miRWalk GO mature

microRNAs (1):
- rno-miR-290
